# ossification (GO:0001503)

Organism: Rattus norvegicus
Source: miEAA, GO Annotations indirect mature

microRNAs (22):
- rno-miR-133b-3p
- rno-miR-146a-5p
- rno-miR-350
- rno-miR-93-5p
- rno-miR-132-3p
- rno-miR-203a-3p
- rno-miR-15b-5p
- rno-miR-16-5p
- rno-miR-133a-3p
- rno-miR-7b
- rno-miR-125a-5p
- rno-miR-338-3p
- rno-miR-29b-3p
- rno-miR-351-3p
- rno-miR-101a-3p
- rno-miR-664-3p
- rno-miR-1-3p
- rno-miR-34a-5p
- rno-miR-26b-5p
- rno-miR-30c-5p
- rno-miR-290
- rno-miR-7a-5p
